G protein-coupled serotonin receptor activity
Gallus gallus, Gene Ontology annotations

Combining with the biogenic amine serotonin and transmitting the signal across the membrane by activating an associated G-protein. Serotonin (5-hydroxytryptamine) is a neurotransmitter and hormone found in vertebrates and invertebrates.

Identifier: GO:0004993
Synonyms: 5-HT receptor; 5-hydroxytryptamine receptor; G protein coupled serotonin receptor activity; G-protein coupled serotonin receptor activity
Parent terms: is a G protein-coupled amine receptor activity
Child terms with annotated genes: Gi/o-coupled serotonin receptor activity (3)
Aspect: molecular function
Evidence codes: IBA biological aspect of ancestor; IEA electronic annotation; IMP mutant phenotype

Genes annotated directly (4):
- LOC422929 (histamine H2 receptor-like): enables, IBA
- DRD4 (dopamine receptor D4): enables, IBA
- HTR1F (5-hydroxytryptamine receptor 1F): enables, IMP PMID:34207786; IEA; IBA
- HTR1E (5-hydroxytryptamine receptor 1E): enables, IMP PMID:34207786; IEA; IBA

Genes annotated directly: enables, IEA (7):
- HTR1A (5-hydroxytryptamine receptor 1A)
- HTR1B (5-hydroxytryptamine receptor 1B)
- HTR2A (5-hydroxytryptamine receptor 2A)
- HTR2B (5-hydroxytryptamine receptor 2B)
- HTR2C (5-hydroxytryptamine receptor 2C)
- HTR7 (5-hydroxytryptamine (serotonin) receptor 7, adenylate cyclase-coupled)
- HTR7L (5-hydroxytryptamine receptor 7 like)

Genes annotated directly: enables, IEA; IBA (4):
- HTR4 (5-hydroxytryptamine receptor 4)
- HTR5A (5-hydroxytryptamine receptor 5A)
- HTR6 (5-hydroxytryptamine receptor 6)
- HTR1D (5-hydroxytryptamine receptor 1D)
